# proteosome-associated autoinflammatory syndrome 2

Organism: Rattus norvegicus
Source: Alliance of Genome Resources disease annotations
Evidence codes: IEA electronic annotation

A proteasome-associated autoinflammatory syndrome that is characterized by severe inflammatory neutrophilic dermatitis, autoimmunity, and variable immunodeficiency and that has material basis in heterozygous mutation in the POMP gene on chromosome 13q12.

Associated genes (1):
- Pomp (proteasome maturation protein): implicated via orthology, IEA based on POMP (Hsa)

Identifier: DOID:0060914
Synonyms: POMP-RELATED CONDITION; PRAAS2
Parent terms: is a autosomal dominant disease; is a proteasome-associated autoinflammatory syndrome
